# OSCC

Organism: Homo sapiens
Source: PTMsigDB
Category: disease-associated sites curated by PhosphoSitePlus

Proteins with sites that go up (2):
- BIRC5 (baculoviral IAP repeat containing 5): K129-ac up; T34 up; PMID 18949405
- NPM1 (nucleophosmin 1): S125 up; PMID 24857377

Proteins with sites that go down (1):
- KRT8 (keratin 8): S74 down; S432 down; PMID 22114688

Proteins with sites that go both ways (1):
- P68431: K4-m3 down; K4-m2 up
